Organism: Homo sapiens
Source: Rat Genome Database disease ontology annotations
Evidence codes: IAGP association of genotype and phenotype

Genes annotated directly (1):
- ZFP36L2 (ZFP36 like 2 zinc finger CCCH-type): IAGP from OMIM; IAGP from ClinVar PMID:25741868; IAGP from ClinVar PMID:34611029

Disease: oocyte/zygote/embryo maturation arrest 13
An oocyte/zygote/embryo maturation arrest that is characterized by female infertility due to recurrent preimplantation embryonic arrest and that has material basis in homozygous or compound heterozygous mutation in the ZFP36L2 gene on chromosome 2p21.
Identifier: DOID:0061315
Synonyms: oocyte maturation defect 13; OOMD13; OZEMA13
Parent terms: is a autosomal recessive disease; is a oocyte/zygote/embryo maturation arrest; is a Female Infertility
